Microtus lusitanicus: curated Gene Ontology annotations
Source: UniProt-GOA
Evidence codes: ISS sequence or structural similarity

mitochondrial inner membrane (cellular component, GO:0005743)
- MT-CYB (Cytochrome b): located in, ISS
